Bloom syndrome
Homo sapiens, Orphanet rare diseases and associated genes

Bloom syndrome is a rare disorder associated with pre- and postnatal growth deficiency, a telangiectatic erythematous rash of the face and other sun-exposed areas, insulin resistance and predisposition to early onset and recurrent cancer of multiple organ systems.

Identifier: ORPHA:125
Parent terms: is a Malformation syndrome with short stature; is a Genetic photodermatosis; is a Rare syndromic intellectual disability without multiple congenital anomalies/dysmorphic syndrome; is a Polymalformative genetic syndrome with increased risk of developing cancer; is a Genetic malformation syndrome with short stature; is a DNA repair defect other than combined T-cell and B-cell immunodeficiencies; is a Rare photodermatosis; is a Tumor of hematopoietic and lymphoid tissues

Associated genes (1):
- BLM (BLM RecQ like helicase): disease-causing germline mutation(s), PMID:20301572
